# Glycoside hydrolase, catalytic domain

Organism: Homo sapiens
Source: Harmonizome dataset InterPro Predicted Protein Domain Annotations
Set type: protein domain
Association: protein-protein domain associations by sequence similarity to domain signatures
Measurement: association by computational motif search

Genes (35):
- IDUA (alpha-L-iduronidase)
- MANBA (mannosidase beta)
- CTBS (chitobiase)
- HPSE2 (heparanase 2 (inactive))
- GLB1L2 (galactosidase beta 1 like 2)
- GALC (galactosylceramidase)
- GUSB (glucuronidase beta)
- GBA3 (glucosylceramidase beta 3 (gene/pseudogene))
- AMY2B (amylase alpha 2B)
- HPSE (heparanase)
- KL (klotho)
- HEXA (hexosaminidase subunit alpha)
- KLB (klotho beta)
- GLB1L (galactosidase beta 1 like)
- LCT (lactase)
- CHIA (chitinase acidic)
- AMY2A (amylase alpha 2A)
- CHI3L1 (chitinase 3 like 1)
- FUCA2 (alpha-L-fucosidase 2)
- GLB1L3 (galactosidase beta 1 like 3)
- GBE1 (1,4-alpha-glucan branching enzyme 1)
- HEXD (hexosaminidase D)
- GBA1 (glucosylceramidase beta 1)
- AMY1A (amylase alpha 1A)
- GLB1 (galactosidase beta 1)
- CHID1 (chitinase domain containing 1)
- AGL (amylo-alpha-1,6-glucosidase and 4-alpha-glucanotransferase)
- SLC3A2 (solute carrier family 3 member 2)
- CHI3L2 (chitinase 3 like 2)
- FUCA1 (alpha-L-fucosidase 1)
- HEXB (hexosaminidase subunit beta)
- OVGP1 (oviductal glycoprotein 1)
- CHIT1 (chitinase 1)
- SLC3A1 (solute carrier family 3 member 1)
- LCTL (lactase like)

Link: https://www.ebi.ac.uk/interpro/entry/IPR013781
